# Broad long bones

Organism: Homo sapiens
Source: Human Phenotype Ontology gene annotations

Increased cross-section (diameter) of the long bones. Note that widening may primarily affect specific regions of long bones (e.g., diaphysis or metaphysis), but this should be coded separately.

Genes with this phenotype in their diseases (9):
- COL1A1 (collagen type I alpha 1 chain): osteogenesis imperfecta type 2 (OMIM:166210)
- BGN (biglycan): X-linked spondyloepimetaphyseal dysplasia (OMIM:300106)
- COL1A2 (collagen type I alpha 2 chain): osteogenesis imperfecta type 2 (OMIM:166210)
- HSPG2 (heparan sulfate proteoglycan 2): Dyssegmental dysplasia, Silverman-Handmaker type (ORPHA:1865, occasional)
- COL2A1 (collagen type II alpha 1 chain): achondrogenesis type II (OMIM:200610)
- HHAT (hedgehog acyltransferase): Chondrodysplasia-difference of sex development syndrome (ORPHA:1422, very frequent)
- DDR2 (discoidin domain receptor tyrosine kinase 2): spondyloepimetaphyseal dysplasia-short limb-abnormal calcification syndrome (OMIM:271665, 22/22)
- COL11A1 (collagen type XI alpha 1 chain): fibrochondrogenesis 1 (OMIM:228520)
- GJA1 (gap junction protein alpha 1): oculodentodigital dysplasia, autosomal recessive (OMIM:257850)

Further genes annotated to more specific terms (157):
ABCC9, ACAN, ADAMTS10, ADNP, ALX4, AMMECR1, ARX, B3GALT6, B3GAT3, BICRA, BMP2, BMPR1A, BORCS8, BPTF, CACNA1E, CASK, CBFB, CDKL5, CHST3, COL10A1, CREBBP, CTCF, DACT1, DHX30, DLK1,
DMXL2, DNM1L, DNMT3A, DVL1, DVL3, EED, EFNB1, EP300, EXOSC2, EXTL3, EZH2, FBN1, FBXO11, FGF9, FGFR1, FGFR2, FGFR3, FLI1, FLNA, FLNB, G6PC3, GATA4, GATAD2B, GDF5, GDF6,
GJA5, GJA8, GLI3, GNAO1, GNAS, GPC3, GPC4, GPC6, GRIN1, GRM7, H3-3A, HNRNPR, HOXA13, HOXD13, HPGD, HS2ST1, HYAL2, IFIH1, IFT122, IFT56, INPPL1, KCNA1, KCNH1, KCNJ8, KCTD1,
KIF22, KNSTRN, LGI1, LMBR1, MAN2C1, MAP3K7, MED12, MED25, MEG3, MEGF8, MEIS2, MIR140, MSX2, NEUROD2, NOG, NPR2, NSD1, NXN, OFD1, OTUD6B, PACS1, PAN2, PCDHGC4, PDE4D, PIGB,
PIGP, PIGQ, PIK3CD, PNKP, POGZ, PPP2R3C, PRKD1, PRKG2, PSMD12, PTEN, PUF60, PYCR2, RAB23, RAB33B, RBM8A, RERE, RHOBTB2, RLIM, RMP64, RNU4ATAC, RNU5B-1, ROR2, RTL1, SALL1, SALL4,
SATB2, SCN1B, SCN2A, SETD5, SHOX, SIAH1, SIK1, SLC13A1, SLC25A22, SLC26A2, SLC32A1, SLC35D1, SLC6A1, SLC6A11, SMARCA2, SMO, SMOC1, SNIP1, SRCAP, SUMF1, SUZ12, TBX5, TRIM8, TRPM3, TWIST1,
USP9X, WDR19, WLS, WNT5A, XYLT1, ZNF141, ZNF668

Identifier: HP:0005622
Synonyms: Wide long bones; Widened long bones
Parent terms: is a Abnormal long bone morphology
Child terms with annotated genes: Broad ulna (1); Broad phalanx (158); Increased fibular diameter (3)
